Santos syndrome
Homo sapiens, GenCC gene-disease validity submissions

Identifier: MONDO:0013077

Genes (1):
- WNT7A (Wnt family member 7A): strong (autosomal recessive, PanelApp Australia) PMID:16826533 PMID:19012338
